carboxypeptidase activity
Sus scrofa, Gene Ontology annotations

Catalysis of the hydrolysis of a single C-terminal amino acid residue from a polypeptide chain.

Identifier: GO:0004180
Parent terms: is a exopeptidase activity
Child terms with annotated genes: metallocarboxypeptidase activity (26); serine-type carboxypeptidase activity (4); cysteine-type carboxypeptidase activity (3)
Aspect: molecular function
Evidence codes: IBA biological aspect of ancestor; IEA electronic annotation; ISS sequence or structural similarity

Genes annotated directly (4):
- NAALADL1 (N-acetylated alpha-linked acidic dipeptidase like 1): enables, IBA
- NAALAD2 (N-acetylated alpha-linked acidic dipeptidase 2): enables, IBA
- FOLH1B (folate hydrolase 1B): enables, IBA
- LAP3 (leucine aminopeptidase 3): enables, ISS; IEA

Genes annotated directly: enables, IEA (9):
- CTSZ (cathepsin Z)
- CPB2 (carboxypeptidase B2)
- CPA6 (carboxypeptidase A6)
- CPA2 (carboxypeptidase A2)
- CTSA (cathepsin A)
- ACE2 (angiotensin converting enzyme 2)
- CPB1 (carboxypeptidase B1)
- CPN1 (carboxypeptidase N subunit 1)
- CPE (carboxypeptidase E)

Further genes annotated to more specific terms (22):
A0A287B822, ACE, AGBL1, AGBL2, AGBL3, AGBL5, AGTPBP1, CPA1, CPD, CPM, CPO, CPVL, CPXM1, CPXM2, CPZ, LOC100513961, MATCAP1, MINDY1, MINDY2, PRCP, SCPEP1, VASH1
